Organism: Homo sapiens
Source: ChEA3 tissue library, lung
Content: genes co-expressed with the factor in samples of this tissue

Co-expressed genes (300):
SPC25 KIR3DX1 ZBTB8B ZNF766 DNTTIP2 PDE12 SCN3B KLRD1 MAB21L3 MTRFR ZNF548 SLFN12L HELB PRMT8 CFAP97D1 RNF115 ZNF549 AC008565.1 RP11-74M13.4 ZNF480 GYG2P1 TCAF2 GPR155 MCF2L2 PCDHA4
XKR9 CEP43 SNX29P2 CRYBB2P1 ZNF675 PARP15 SHPRH ATP9B L2HGDH ALG11 ELOC RP11-308D16.2 ZNF519 PPIP5K2 ASB3 ZNF169 OPHN1 CCDC122 THAP6 HTN1 C4orf36 ZNF585A DDHD1 THUMPD1 ZNF793
NME7 ZNF665 CCDC90B GSG1 TECRL HERC2P5 SLC13A5 CLN5 HERC2P8 EYS MGAT4C TMEM212 PUS7L SHC4 TBC1D32 METTL21A PGBD2 RPS6KA5 LRRTM4 FAM221A MYLK3 USP33 CYSLTR1 GLIPR1L2 ZNF471
ORC6 ORC4 OPRM1 EIF4E GNRHR2 INO80C LDHAL6CP DPY19L2P2 AC073333.1 KPNA5 ZSCAN30 GADL1 PGM5P2 CDKL5 UNC80 REDIC1 CHST12 EFCAB3 RP1-76C18.1 C12orf60 PACRGL SLC30A4 RP5-1000K24.2 RP11-526A4.1 TM2D3
RDH16 RP11-10O17.1 MED9 CYB5R4 SPINK9 TPTE2P2 ZNF430 RGMA RPS6KL1 FAM228B SLCO1A2 PPP2R2B KCNB1 MED17 AL023806.1 NFX1 ZNF470 TMEM182 OR4A14P ADAMTSL3 ZNF493 MTO1 EPPIN ATCAY KIAA1328
SULT1B1 ASPA CCDC169 ZNF562 REXO1L1P AC156455.2 TBC1D8B LCLAT1 C15orf40 RP11-402K9.1 SLC9B1 ESCO1 RP11-153M7.3 A1BG AC004813.1 ACSM2A FSIP2 GARIN2 HTRA4 POTEC ZKSCAN3 CFAP69 FRG1HP MIPOL1 NXNL2
AP002962.1 METTL8 TMEM45A PKD1L2 ACOT11 ZNF37BP CYP46A1 CFAP92 C4BPB UTS2B WDPCP CCDC125 ZC3H11D IGFL4 CHP2 CA5B ZNF445 ODF2L CYB5R5 BLOC1S6 DYNAP CYP17A1 CCDC144A ZNF670-ZNF695 ANKRD30BP2
GTPBP10 UGT8 AC008072.1 SLC27A5 FAM241A RP11-536C10.3 ADH4 SLC22A25 FRK RP11-47I22.4 RP11-307A17.2 ZNF844 NOPCHAP1 ERVW-1 CTD-2554C21.2 TMEM192 FBXO24 RP11-749H20.3 NEDD4 RAD51D AC017081.1 AC017081.3 CECR7 CFAP54 RP1L1
ZNF429 STK33 INTU PATE4 RP11-9J18.1 ZNF773 FTO TRIM73 SLC35E3 FOXD4L5 TBC1D27P KLHL33 TRPM3 LINC02898 PSMD9 ATP10B TIAM2 ZNF780A FGF13 ABCC9 ZNF124 FBXO15 FAM47E YAF2 SRD5A1
WTIP ANKRD20A3P ADCY2 LYRM7 CCDC30 MORC4 ZNF713 NIBAN3 C2CD3 RP11-455G16.1 CSMD3 ASTN2 RASEF RPAP2 HTN3 SAR1B SERPINA10 GALR1 BCAS4 HINFP HHLA1 CAPS2 MYORG ANKRD20A8P PRDM15
CT476828.21 CT476828.5 RP11-192H23.4 TNFRSF9 CES3 WDR5B IGHVII-30-43 SPTLC3 CT476828.20 ZNF506 LRRC57 EFCAB11 ZNF568 ARID4B EFCAB6 MCPH1 SKINT1L SPP2 FERRY3 ZNF527 PIAS1 B4GALNT2 TOGARAM2 BBS5 TCF23
ZNF233 TBCK ZNHIT3 CYP3A5 REV3L RP11-484L7.2 DMC1 ADAM32 APOL4 RBM28 DUX4L19 RP11-583F2.1 CNKSR3 SPATA6L AKR1B15 OPRD1 HSD17B2 STK3 TCTN1 POU6F2 ZBTB25 ZFP82 MMS22L TTC7B RPL3L

Transcription factor: TERF1 (telomeric repeat binding factor 1)
